microRNA set: GO0018101 peptidyl citrulline biosynthetic process from peptidyl arginine
Species: Mus musculus
Database: miEAA, miRWalk GO mature

microRNAs (5):
mmu-miR-15a-5p mmu-miR-324-3p mmu-miR-340-5p mmu-miR-7b-5p mmu-miR-9-5p
